Organism: Xenopus laevis
Source: Gene Ontology annotations
Aspect: biological process
Evidence codes: IEA electronic annotation; ISS sequence or structural similarity

Genes annotated directly (1):
- anapc4.L (anaphase promoting complex subunit 4 L homeolog): acts upstream of or within, IEA

Genes annotated directly: acts upstream of or within, ISS (5):
anapc15.L, anapc16.L, ube2s.L, ube2s.S, ube2c.L

GO term: protein K11-linked ubiquitination
A protein ubiquitination process in which ubiquitin monomers are attached to a protein, and then ubiquitin polymers are formed by linkages between lysine residues at position 11 of the ubiquitin monomers. K11-linked polyubiquitination targets the substrate protein for degradation. The anaphase-promoting complex promotes the degradation of mitotic regulators by assembling K11-linked polyubiquitin chains.
Identifier: GO:0070979
Parent terms: is a protein polyubiquitination
